# ZNF582 (zinc finger protein 582)

Organism: Homo sapiens
Source: GTRD 20.06
Method: at least one ChIP-seq meta-cluster of the factor in the promoter, -1000 to +100 bp from the transcription start site

Bound genes (86):
- AC010632.1
- AC074032.1
- AC092468.1
- AL161756.1
- ARHGEF10 (Rho guanine nucleotide exchange factor 10)
- ARHGEF19-AS1
- ASH2L (ASH2 like, histone lysine methyltransferase complex subunit)
- B9D1 (B9 domain containing 1)
- CCNT1 (cyclin T1)
- CHCHD6 (coiled-coil-helix-coiled-coil-helix domain containing 6)
- CHD1 (chromodomain helicase DNA binding protein 1)
- CHD2 (chromodomain helicase DNA binding protein 2)
- CLDN23 (claudin 23)
- CLIC1 (CLIC family member 1)
- COPS8 (COP9 signalosome subunit 8)
- COPS8-DT (COPS8 divergent transcript)
- COX14 (cytochrome c oxidase assembly factor COX14)
- COX6B2 (cytochrome c oxidase subunit 6B2)
- CUEDC2 (CUE domain containing 2)
- DDI2 (DDI proteasomal shuttling factor 2)
- DYRK3 (dual specificity tyrosine phosphorylation regulated kinase 3)
- DYRK3-AS1 (DYRK3 antisense RNA 1)
- EEF1GP4 (eukaryotic translation elongation factor 1 gamma pseudogene 4)
- ENSG00000215156
- ENSG00000215158
- ENSG00000225880
- ENSG00000229931
- ENSG00000230021
- ENSG00000250666
- ENSG00000255145
- ENSG00000263963
- ENSG00000269590
- ESR2 (estrogen receptor 2)
- FARP1 (FERM, ARH/RhoGEF and pleckstrin domain protein 1)
- GDF11 (growth differentiation factor 11)
- GLIS2 (GLIS family zinc finger 2)
- GPR161 (G protein-coupled receptor 161)
- GSS (glutathione synthetase)
- LINC00240 (long independently transcribed non-coding RNA 240)
- LINC01128 (long independently transcribed non-coding RNA 1128)
- LOC100289230 (uncharacterized LOC100289230)
- MAPK7 (mitogen-activated protein kinase 7)
- MARK3 (microtubule affinity regulating kinase 3)
- MAST2 (microtubule associated serine/threonine kinase 2)
- MFNG (MFNG O-fucosylpeptide 3-beta-N-acetylglucosaminyltransferase)
- MIR2113HG (MIR2113 host gene)
- MIR3621 (microRNA 3621)
- MIR4519 (microRNA 4519)
- MIR5695 (microRNA 5695)
- MIR762HG (MIR762 host gene)
- MMS22L (MMS22 like, DNA repair protein)
- MTCO3P12 (MT-CO3 pseudogene 12)
- MTND5P11 (MT-ND5 pseudogene 11)
- PCSK4 (proprotein convertase subtilisin/kexin type 4)
- PEX13 (peroxisomal biogenesis factor 13)
- PHPT1 (phosphohistidine phosphatase 1)
- PLEKHG2 (pleckstrin homology and RhoGEF domain containing G2)
- PRELID3B (PRELI domain containing 3B)
- PREX1 (phosphatidylinositol-3,4,5-trisphosphate dependent Rac exchange factor 1)
- PTMA (prothymosin alpha)
- PUS10 (pseudouridine synthase 10)
- RANGRF (RAN guanine nucleotide release factor)
- RBM34 (RNA binding motif protein 34)
- RCAN2 (regulator of calcineurin 2)
- RNF19B (ring finger protein 19B)
- RPS2P37 (ribosomal protein S2 pseudogene 37)
- RUSC1 (RUN and SH3 domain containing 1)
- RUSC1-AS1 (RUSC1 antisense RNA 1)
- SCAT1 (S-phase cancer associated transcript 1)
- SDHAF4 (succinate dehydrogenase complex assembly factor 4)
- SLC35A1 (solute carrier family 35 member A1)
- STX17 (syntaxin 17)
- SYCE2 (synaptonemal complex central element protein 2)
- TDP1 (tyrosyl-DNA phosphodiesterase 1)
- TENT4A (terminal nucleotidyltransferase 4A)
- TIGAR (TP53 induced glycolysis regulatory phosphatase)
- TMEM192 (transmembrane protein 192)
- TMSB15B (thymosin beta 15B)
- TTLL9 (tubulin tyrosine ligase like 9)
- USP18 (ubiquitin specific peptidase 18)
- WDR83 (WD repeat domain 83)
- WDR83OS (WD repeat domain 83 opposite strand)
- Y_RNA
- ZFX (zinc finger protein X-linked)
- ZFX-AS1 (ZFX antisense RNA 1)
- ZNF675 (zinc finger protein 675)
